# platelet degranulation

Organism: Gallus gallus
Source: Gene Ontology annotations
Aspect: biological process
Evidence codes: IEA electronic annotation; ISS sequence or structural similarity

The regulated exocytosis of secretory granules containing preformed mediators such as histamine and serotonin by a platelet.

Genes annotated directly (2):
- PLEK (pleckstrin): involved in, IEA
- TPH1 (tryptophan hydroxylase 1): involved in, IEA; ISS

Further genes annotated to more specific terms (1):
SYK

Identifier: GO:0002576
Synonyms: platelet exocytosis
Parent terms: is a regulated exocytosis; is a establishment of localization in cell
Child terms with annotated genes: serotonin secretion by platelet (1)
